# PMC2674015__F2a

Organism: Homo sapiens
Source: Harmonizome dataset PFOCR Pathway Figure Associations 2024
Set type: pathway
Association: protein-pathway associations extracted from figures in published literature
Measurement: association by literature curation

Toll-like Receptors: Novel Pharmacological Targets for the Treatment of Neurological Diseases (Pathway Figure Optical Character Recognition, )

Genes (9):
TIRAP, TRAF6, IRAK1, TLR4, IRF3, TBK1, MAL, MYD88, TRAF3

Study: PMC2674015
Link: https://pfocr.wikipathways.org/figures/PMC2674015__F2a.html
